GO term: troponin I binding
Species: Homo sapiens
Database: Gene Ontology annotations
Description: Binding to troponin I, the inhibitory subunit of the troponin complex.
Identifier: GO:0031013
Parent terms: is a cytoskeletal protein binding
Aspect: molecular function
Evidence codes: IBA biological aspect of ancestor; IDA direct assay; IEA electronic annotation; IPI physical interaction

Genes annotated directly (4):
- RCAN3 (regulator of calcineurin 3): enables, IPI with TNNI3 PMID:16516408
- TNNC1 (troponin C1, slow skeletal and cardiac type): enables, IPI with TNNI3 PMID:11735257; IPI with TNNI3 PMID:15542288; IDA PMID:18092822; IPI with TNNI3 PMID:7957210; 1 more
- TNNT2 (troponin T2, cardiac type): enables, IPI with TNNI3 PMID:15542288; IBA; IEA
- TNNT3 (troponin T3, fast skeletal type): enables, IPI with UniProtKB:P02643 PMID:15507453; IPI with TNNI2 PMID:17194691; IPI with UniProtKB:P02586 PMID:8987992; IBA; 1 more
